cholelithiasis
Xenopus laevis, Alliance of Genome Resources disease annotations

Presence or formation of GALLSTONES in the BILIARY TRACT, usually in the gallbladder (CHOLECYSTOLITHIASIS) or the common bile duct (CHOLEDOCHOLITHIASIS).

Identifier: DOID:10211
Synonyms: Cholelithiases
Parent terms: is a gallbladder disease; is a biliary tract disease
Child terms with annotated genes: cholecystolithiasis (1); Gallstones (1)
Evidence codes: IEA electronic annotation

Associated genes (11):
- apoe.L (apolipoprotein E L homeolog): implicated via orthology, IEA based on APOE (Hsa)
- apoe.S (apolipoprotein E S homeolog): implicated via orthology, IEA based on APOE (Hsa)
- cckar.L (1.L): marker via orthology, IEA based on CCKAR (Hsa)
- cckar.S (cholecystokinin A receptor S homeolog): marker via orthology, IEA based on CCKAR (Hsa)
- cftr.L (cystic fibrosis transmembrane conductance regulator L homeolog): marker via orthology, IEA based on CFTR (Hsa)
- cftr.S (cystic fibrosis transmembrane conductance regulator S homeolog): marker via orthology, IEA based on CFTR (Hsa)
- cyp17a1.L (cytochrome P450 family 17 subfamily A member 1 L homeolog): implicated via orthology, IEA based on CYP17A1 (Hsa)
- smad10.L (SMAD family member 10 L homeolog): marker via orthology, IEA based on SMAD4 (Hsa)
- smad10.S (SMAD family member 10 S homeolog): marker via orthology, IEA based on SMAD4 (Hsa)
- smad4.L (SMAD family member 4 L homeolog): marker via orthology, IEA based on SMAD4 (Hsa)
- smad4.S (SMAD family member 4 S homeolog): marker via orthology, IEA based on SMAD4 (Hsa)

Further genes annotated to more specific terms (1):
pot1.L
